Organism: Homo sapiens
Source: Harmonizome dataset GO Molecular Function Annotations 2025
Set type: molecular function
Association: gene-molecular function associations from curated gene annotations
Measurement: association by literature curation

Genes (55):
MECOM, ASH1L, KMT2B, SETD7, JARID2, KMT2A, SETD1B, METTL21C, SUV39H2, SMYD5, NSD1, EEF1AKMT4, EEF1AKMT2, EHMT1, SETD1A, SETD3, SETDB1, PRDM9, ATPSCKMT, KMT2D, NSD2, SETMAR, KMT5B, EZH2, METTL21A,
VCPKMT, SETD4, KMT5C, SETDB2, METTL22, FAM86B2, SETD2, ETFBKMT, ANTKMT, CSKMT, SMYD2, SUV39H1, KMT5A, DOT1L, PRDM16, NSD3, CAMKMT, SETD6, SETD5, KMT2C, EZH1, METTL13, HEMK2, FAM86B1, PRDM7,
EHMT2, SETBP1, EEF1AKMT3, EEF2KMT, EEF1AKMT1

Gene set: protein-lysine N-methyltransferase activity
Catalysis of the transfer of a methyl group from S-adenosyl-L-methionine to the epsilon-amino group of a lysine residue in a protein substrate. (Gene Ontology, GO_0016279)
Link: http://amigo.geneontology.org/amigo/term/GO:0016279
